microRNA set: colon cancer upregulated
Species: Homo sapiens
Database: miEAA, Published Diseases mature

microRNAs (174):
hsa-miR-1270, hsa-miR-877-5p, hsa-miR-194-5p, hsa-miR-548m, hsa-miR-526b-5p, hsa-miR-637, hsa-miR-302a-3p, hsa-miR-302c-3p, hsa-miR-378a-3p, hsa-miR-18b-3p, hsa-miR-1538, hsa-miR-320d, hsa-miR-632, hsa-miR-16-2-3p, hsa-miR-770-5p, hsa-miR-328-3p, hsa-miR-484, hsa-miR-1275, hsa-miR-300, hsa-miR-129-1-3p, hsa-miR-548j-5p, hsa-miR-433-3p, hsa-miR-337-3p, hsa-miR-325, hsa-miR-29a-5p,
hsa-miR-132-5p, hsa-miR-133b, hsa-miR-183-3p, hsa-miR-1260a, hsa-let-7c-5p, hsa-miR-211-5p, hsa-miR-193b-3p, hsa-miR-373-3p, hsa-miR-548i, hsa-miR-25-5p, hsa-miR-200b-5p, hsa-miR-625-5p, hsa-miR-132-3p, hsa-miR-297, hsa-miR-1306-3p, hsa-miR-149-3p, hsa-miR-629-3p, hsa-miR-128-3p, hsa-miR-380-3p, hsa-miR-505-3p, hsa-miR-1911-5p, hsa-miR-553, hsa-miR-296-3p, hsa-miR-1281, hsa-miR-423-3p,
hsa-miR-1246, hsa-miR-587, hsa-miR-1292-5p, hsa-miR-181d-5p, hsa-miR-151a-3p, hsa-miR-361-5p, hsa-miR-219a-2-3p, hsa-miR-539-5p, hsa-miR-885-3p, hsa-miR-551b-5p, hsa-miR-365a-3p, hsa-miR-423-5p, hsa-miR-939-5p, hsa-miR-26b-3p, hsa-miR-658, hsa-let-7e-3p, hsa-miR-143-3p, hsa-miR-1279, hsa-miR-675-5p, hsa-miR-197-3p, hsa-miR-203a-3p, hsa-miR-422a, hsa-miR-1307-3p, hsa-miR-491-5p, hsa-miR-892a,
hsa-miR-653-5p, hsa-miR-1226-3p, hsa-miR-936, hsa-miR-346, hsa-miR-186-5p, hsa-miR-1228-5p, hsa-miR-628-3p, hsa-miR-624-3p, hsa-miR-1303, hsa-miR-1321, hsa-miR-185-5p, hsa-miR-23b-3p, hsa-miR-28-3p, hsa-miR-1231, hsa-let-7d-3p, hsa-miR-302c-5p, hsa-miR-1269a, hsa-miR-520d-5p, hsa-miR-224-5p, hsa-miR-122-3p, hsa-miR-92b-5p, hsa-miR-616-3p, hsa-miR-1268a, hsa-miR-520f-3p, hsa-miR-1227-3p,
hsa-miR-1908-5p, hsa-miR-105-3p, hsa-miR-181a-2-3p, hsa-miR-18a-3p, hsa-miR-30a-3p, hsa-miR-30a-5p, hsa-miR-146a-5p, hsa-miR-1290, hsa-miR-206, hsa-miR-330-5p, hsa-miR-518c-5p, hsa-miR-873-5p, hsa-miR-589-3p, hsa-miR-193a-5p, hsa-miR-342-5p, hsa-miR-552-3p, hsa-miR-135a-3p, hsa-miR-589-5p, hsa-miR-1207-5p, hsa-miR-1261, hsa-miR-889-3p, hsa-miR-202-3p, hsa-miR-23a-3p, hsa-miR-664a-3p, hsa-miR-154-5p,
hsa-miR-541-5p, hsa-miR-183-5p, hsa-miR-142-5p, hsa-miR-944, hsa-miR-92b-3p, hsa-miR-765, hsa-miR-30e-3p, hsa-miR-331-5p, hsa-miR-671-3p, hsa-miR-223-3p, hsa-miR-580-3p, hsa-miR-605-5p, hsa-miR-199a-5p, hsa-miR-483-3p, hsa-miR-744-5p, hsa-miR-582-3p, hsa-miR-302d-3p, hsa-miR-548b-5p, hsa-miR-302f, hsa-miR-135b-5p, hsa-miR-409-3p, hsa-miR-624-5p, hsa-miR-576-5p, hsa-miR-517c-3p, hsa-miR-126-5p,
hsa-miR-125a-3p, hsa-miR-92a-1-5p, hsa-miR-30c-1-3p, hsa-miR-425-3p, hsa-miR-194-3p, hsa-miR-28-5p, hsa-miR-629-5p, hsa-miR-432-5p, hsa-let-7b-5p, hsa-miR-1180-3p, hsa-miR-193b-5p, hsa-miR-26a-1-3p, hsa-miR-885-5p, hsa-miR-135a-5p, hsa-miR-1225-5p, hsa-miR-145-5p, hsa-miR-1267, hsa-miR-19b-3p, hsa-miR-941, hsa-miR-204-5p, hsa-miR-507, hsa-miR-576-3p, hsa-miR-494-3p, hsa-miR-340-5p
